Factor: Lef1 (lymphoid enhancer binding factor 1)
Species: Mus musculus
Database: ChIP-Atlas target genes
Method: ChIP-seq peaks within 1 kb of the transcription start site, averaged over public experiments; at most 1,000 genes are listed

Genes ranked by mean peak score (584):
Sprr2a2, Sprr2a1, Sprr2a3, Cyb5r4, Amotl2, Tcf7l1, Wnt6, Gtf2b, Asmt, Uqcc6, Coq2, Hoxb1, Thoc1, Septin9, Sh2b1, Ctif, Bpifb5, Cdx1, Oasl1, Tnfrsf19, Cuedc2, Tfap2c, Ric3, Hoxb4, Sspn,
Fzd10, Sphk2, Slc25a28, Lhx4, Auts2, Sp5, Nr1d1, Gabrb2, Fam185a, Ccdc146, Ccnd1, Zfp12, Vps11, Nkx6-1, Mobp, Ncam1, Ptk7, Mtf2, Inf2, Avpr1b, Rbm25, Polr1d, Lnx2, H2bc21, H2ac20,
Mpp2, Taf1, Cln6, Cnpy1, Anapc7, Tob2, Msgn1, Zfp142, Bcs1l, Sfi1, Hoxa4, Akt2, Pkm, Sc5d, Fsip1, Nog, Mtfp1, Frg2f1, Foxj3, Arhgap33, Snph, Pura, M6pr, Axin2, Rgs12,
Wnt5b, Vrtn, St8sia6, Znrf3, Atp6v1c2, Ccdc69, Scrt2, Vmn2r4, Unc13d, Tcf20, Dnah8, Hemk1, Igdcc3, Wwtr1, Phf12, Plekhg2, Fip1l1, Ifitm1, Rbm10, Ndufb11, Crebzf, Hjurp, A730008H23Rik, Mab21l4, Cenpv,
Anxa5, 1810062G17Rik, Nabp2, Mmp21, Mbd6, Mad2l2, Draxin, Shf, Krt23, Eef1a1, Zfp445, Grcc10, Hacd3, Pdlim4, Atf3, Foxo6, Trmt9b, Ndc1, Spag9, Smpd4, T, Arsg, Ube4a, Emid1, Zfp9,
Rbm47, Magi1, Grb7, Ppp2r1b, Ppp2cb, Zfp382, Col13a1, Prcc, Atoh8, Tsen54, Caskin2, Rictor, Zfp932, Sulf1, Rdm1, Tex14, Siral2, Ctxn1, Sypl1, Hoxc5, Dcaf1, Krt39, Dars2, Col1a2, Rrn3,
Ttc7, Gjb5, Kazn, Tpra1, Trim2, Rin2, Mllt6, Dusp28, Cltc, Snrpe, Katnal2, Nes, Mug1, Sgf29, Adamtsl2, Spata20, Pdzrn4, Gtf3c6, Wfikkn1, Hmcn1, Atp6v0e, Eps8, Prr5, Ywhaq, Usp36,
Stx16, Ankrd45, T2, Vstm2l, Lpar1, Slc25a14, Cep112, Bloc1s2, Plcxd1, Samtor, Plb1, Trim28, Elk4, Ppp1r27, Mcrip1, Sinhcaf, Fnip1, Dr1, Ormdl3, Nadk, Nudcd3, Pprc1, Hoxa11, Ptms, Slc39a13,
Fgf18, Notch2, Inafm1, Ppil3, Nif3l1, Chst15, Slc9d1, Phc1, Dennd6b, Dcun1d2, Sumf1, Abhd2, Pnpla3, Msx2, 5031439G07Rik, Faap20, Mterf4, Dab2ip, Aunip, Ap1g1, Hnrnpd, Sfswap, Gjc1, Ambra1, Gpx8,
Egflam, Terf1, Ajm1, Zbed3, Ephb3, Zfp39, Sec31a, Camk4, Ubxn8, Smyd2, Rnf44, Bcas2, Irgm1, Efemp1, Tmem40, Eapp, Lama5, Gm4791, Tma16, Nme5, Primpol, Fzd1, Casp3, Ndufv1, Sema3b,
Slc16a9, Nfatc4, 1700008O03Rik, Tgds, Lpar2, Zfp532, Rpl27, Rasal2, Tuba1a, Zfat, Smarca4, Gna13, Bcas1, Rev1, Cdk4, Kdsr, Arl2, Adcy3, Fem1al, Slc16a13, Shisa3, Zfp827, Zpld1, Zmynd8, Rps29,
Nme1, Dcp1a, Zdhhc16, Mrpl21, Ighmbp2, Exosc1, Wwox, Sox6, Tfap2d, Emx2, Prss56, Lman2l, Steap1, Nubp1, Nr4a1, Fzd2, Hax1, Amd2, Amd1, Ccdc71l, Klhdc10, Fnbp1, Disp1, Asb8, Mdk,
Krt90, Mesp2, Baz1b, Bdnf, Tnfaip3, Ctf1, Spata2l, Ap2m1, Drosha, 6030458C11Rik, Zfp1007, Med23, Cacybp, Arhgap10, Pkn2, Bltp3b, Thap12, Pim1, Jakmip1, Fasn, Dkk4, Zswim6, Dbr1, Trappc9, Cyp2w1,
Selenov, Hspa2, Xtbd1, Grhl2, H2-Eb1, Zbtb40, Cyth1, Plscr2, Aph1a, Alyref2, AI413582, Tmem151b, Slco2b1, Iqsec3, Susd4, Lin28a, Fam110d, Acvr1c, Dkk1, Usp3, Snx17, Eif2b4, Mpp3, Hopx, Csnk1a1,
Tab2, Dnase2a, Cnpy2, Aif1, Ovol1, Adam5, Vwc2, Usp30, Gpr153, Abcd2, Taf15, Slco5a1, Cxcl12, Tnrc18, Abraxas2, H4c17, Srsf12, Caps2, Klf4, Kif5b, Trmt44, Txndc16, Lrrc58, Lfng, Gpr137c,
Bcl7a, Mpp7, Krtap12-21, Dynll2, Yif1a, Stra6, Gnb1l, Zfp672, Aoc1l3, Klhl20, Khk, Hacd4, H1f2, Atad2, Odad4, Pilrb1, Drg2, Notum, Kcnc1, Cdh3, Ppme1, Pccb, Mrm1, C2cd3, Amt,
Mrpl20, Krr1, Gng3, Bscl2, Tcf7, Kremen2, Zfp983, Zfp768, Mvb12b, Cdk12, Cd81, Agk, Msl2, Mob3b, H1f4, Fam149b, Ecd, Nfkbil1, H1f3, Aurkaip1, Atp6v1g2, Ppp1ccb, Ppp1cc, Plxna2, Or5aq1b,
Hoxb9, Dmap1, Unc13b, Nvl, Ndufs7, Mrpl30, Mosmo, Mitd1, Fbxo16, Ube2f, Tbc1d7, Gm14092, Suz12, Slc19a3, Rpe, Nsfl1c, Ddhd2, Cdh6, Ap3s2, Wdr36, Slf2, Olfml3, Psmc3ip, Dpy19l4, Atxn7l2,
Ap5s1, Txnl4b, Oaz2, Dhx38, Dad1, Bms1, Abhd4, AI467606, Slc8a2, Ncbp3, Ddx20, Zfp788, Olfm3, Pigq, Ppfia4, H4f16, Esco1, Arhgef5, Fam167a, Eci1, Smim15, Pla1a, Orm3, Mtmr10, Maf,
Arhgef4, Tnfrsf11b, Smarca5, Btbd8, Set, Pcgf1, Lrp3, Xrcc5, Stac, Mrps31, Jarid2, Eif5, Cbx7, Psmd3, Lsm2, Aebp1, Trmo, Rmnd1, Mmgt2, Lrrc75a, Flot1, Ccdc34, Dcph1, Wasf1, Cdc40,
Zfp609, Wnt11, H3c6, Srsf7, Rel, Med10, Il17rd, Zfp11, Wfdc11, Eml5, Tll2, Nuf2, Bcat1, Chrna6, Tatdn3, Samd8, Nsl1, Ppfibp2, Poldip3, Dach1, Ptgs2, Prr15l, Mzt1, Cdca7l, Cavin1,
Bora, Thra, A130010J15Rik, Osbp, Kif5c, Elf2, Cmss1, Dnlz, Chmp4b, Tars1, Senp1, Plscr3, Pfkm, Hspa1l, Hspa1a, Gins3, Mrpl58, Dclk1, Mrpl3, Map3k14, Col9a2, Snrpd1, Sh3pxd2a, Kdm5a, Dusp5,
Ssbp1, Smg7, Mrps17, Wdr11, H3c7, Pbld2, Npas3, Spata31e2, Trim71, Mab21l3, Rcor2, Dtwd2, Zscan18, Xkr7, AU018091, Ubxn4, Cdc42ep5, Ism2, Etnk2, Usp47, Mdm2, Helz, H2az2, Pitx2, Myc,
Ar, Col2a1, Fgf4, Cd1d1, Scd1, Nrcam, Il7r, Gata3, Ctnnb1
